Organism: Homo sapiens
Source: miEAA, GO Annotations indirect mature

microRNAs (35):
- hsa-let-7a-2-3p
- hsa-let-7c-3p
- hsa-let-7g-3p
- hsa-miR-103a-3p
- hsa-miR-16-5p
- hsa-miR-182-5p
- hsa-miR-193b-3p
- hsa-miR-26b-5p
- hsa-miR-3121-3p
- hsa-miR-3148
- hsa-miR-335-5p
- hsa-miR-4470
- hsa-miR-4635
- hsa-miR-4742-3p
- hsa-miR-4796-3p
- hsa-miR-484
- hsa-miR-489-3p
- hsa-miR-493-3p
- hsa-miR-493-5p
- hsa-miR-526b-5p
- hsa-miR-548aa
- hsa-miR-548ap-3p
- hsa-miR-548as-3p
- hsa-miR-548at-3p
- hsa-miR-548ay-3p
- hsa-miR-548az-5p
- hsa-miR-548t-3p
- hsa-miR-548t-5p
- hsa-miR-578
- hsa-miR-590-3p
- hsa-miR-6126
- hsa-miR-615-3p
- hsa-miR-6864-5p
- hsa-miR-6882-5p
- hsa-miR-885-3p

microRNA set: left/right pattern formation (GO:0060972)
